Organism: Drosophila melanogaster
Source: Alliance of Genome Resources curated wild-type expression

Genes expressed here (1):
- odd (odd skipped): (pharate adult stage P8, in situ reporter) PMID:23749685; (prepupal stage P4, in situ reporter) PMID:23749685; 23 more

Structure: adult odd neuron of the central brain
Neuron of the adult brain whose soma is located in the cell body rind of the lateral neuropils. It arborizes in several neuropils, including the superior protocerebrum, clamp, crepine, bulb, antler, lateral accessory lobe, inferior clamp, ventral complex, ventrolateral protocerebrum, wedge and lateral horn. It forms both pre- and postsynaptic terminals, except in the wedge where they are exclusively the of latter type. The morphology of these neurons is varied regarding the neuropils and hemisphere (ipsi- or contralateral) they arborize in. It expresses odd skipped (FBgn0002985).
Identifier: FBbt:00111629
Synonyms: adult Odd neuron of the central brain
Parent terms: is a adult interneuron; part of adult brain
